LY 320135
Homo sapiens, Probes & Drugs

Targets (8):
- ALOX15 (arachidonate 15-lipoxygenase): biochemical pActivity 4.6
- CASP1 (caspase 1): biochemical pActivity 4.6
- CASP7 (caspase 7): biochemical pActivity 4.6
- CNR1 (cannabinoid receptor 1): antagonist; biochemical pActivity 6.9
- CNR2 (cannabinoid receptor 2): biochemical pActivity 4.83
- CYP3A4 (cytochrome P450 family 3 subfamily A member 4): biochemical pActivity 5.4
- MAPT (microtubule associated protein tau): biochemical pActivity 5.25
- RAN (RAN, member RAS oncogene family): biochemical pActivity 6.85
